microRNA set: Dapl1
Species: Mus musculus
Database: miEAA, miRTarBase mature

microRNAs (2):
- mmu-miR-3074-5p
- mmu-miR-691
